Abnormality of vision
Homo sapiens, DisGeNET, curated associations

UMLS: C4025846
Class: Finding

Associated genes (6):
- PRR12 (proline rich 12): score 0.40; GENOMICS_ENGLAND; 1 papers
- CDK8 (cyclin dependent kinase 8): score 0.30; GENOMICS_ENGLAND; 1 papers
- UGP2 (UDP-glucose pyrophosphorylase 2): score 0.30; GENOMICS_ENGLAND; 1 papers
- PIGB (phosphatidylinositol glycan anchor biosynthesis class B): score 0.30; GENOMICS_ENGLAND; 1 papers
- KAT8 (lysine acetyltransferase 8): score 0.30; GENOMICS_ENGLAND; 1 papers
- FCSK (fucose kinase): score 0.30; GENOMICS_ENGLAND; 1 papers
